# 46,XY sex reversal 5

Organism: Xenopus tropicalis
Source: Alliance of Genome Resources disease annotations
Evidence codes: IEA electronic annotation

A 46 XY sex reversal characterized by an XY karyotype, phenotypically female genitalia and failure to develop secondary sexual characteristics at puberty including menstruation that has material basis in homozygous or compound heterozygous mutation in the CBX2 gene on chromosome 17q25.3.

Associated genes (1):
- cbx2 (chromobox 2): implicated via orthology, IEA based on CBX2 (Hsa)

Identifier: DOID:0111776
Synonyms: 46,Xy Gonadal Dysgenesis, Complete, Cbx2-Related; 46,XY SEX REVERSAL, CBX2-RELATED; CBX2-RELATED CONDITION; Disorder Of Sex Development, 46,Xy, Cbx2-Related; SRXY5; XY sex reversal, CBX2-related
Parent terms: is a autosomal recessive disease; is a 46,XY complete gonadal dysgenesis
